# lens epithelium

Organism: Danio rerio
Source: ZFIN single-gene phenotypes, by affected structure or process
Aspect: zebrafish anatomy

Epithelium which borders the anterior and equitorial region of the lens.  Lens growth in zebrafish occurs via the differentiation of additional fibre cells from lens epithelial cells.

Genes whose perturbation gives this phenotype (28):
- adamtsl4 (ADAMTS like 4): (absent) adamtsl4<ucl6/ucl6> (AB) ZDB-PUB-240620-13
- bum: (anterior region structure) bum<tg413/tg413> ZDB-PUB-100202-20; (increased thickness) bum<tg413/tg413> ZDB-PUB-100202-20
- cct2 (chaperonin containing TCP1, subunit 2 (beta)): (cell population proliferation decreased occurrence) cct2<zf3018/zf3018> ZDB-PUB-180223-27
- cdipt (CDP-diacylglycerol--inositol 3-phosphatidyltransferase (phosphatidylinositol synthase)): (columnar/cuboidal epithelial cell morphology) WT + MO2-cdipt ZDB-PUB-110706-10; (columnar/cuboidal epithelial cell shape) cdipt<hi559Tg/hi559Tg> ZDB-PUB-110706-10; (columnar/cuboidal epithelial cell disorganized) cdipt<hi559Tg/hi559Tg> ZDB-PUB-110706-10; 3 more
- col4a5 (collagen type IV alpha 5 chain): (malformed) col4a5<s510/s510> ZDB-PUB-191102-11; (hypertrophic) col4a5<s510/s510> ZDB-PUB-191102-11
- dnmt1 (DNA methyltransferase 1): (structure) dnmt1<s872/s872> ZDB-PUB-101209-12
- dsl: (nucleus increased size) dsl<nt8/nt8> (AB) ZDB-PUB-011217-9; (nucleus orientation lens anatomical surface) dsl<nt8/nt8> (AB) ZDB-PUB-011217-9; (mislocalised) dsl<nt8/nt8> (AB) ZDB-PUB-011217-9; 3 more
- foxe3 (forkhead box E3): (composition) WT + MO1-foxe3 ZDB-PUB-060921-4; (epithelial cell immature) WT + MO1-foxe3 ZDB-PUB-060921-4; (has extra parts of type epithelial cell nucleus) WT + MO1-foxe3 ZDB-PUB-060921-4; 6 more
- hsf4 (heat shock transcription factor 4): (epithelial cell increased amount) hsf4<hzu5/hzu5> (AB) ZDB-PUB-171006-4; (senescent) hsf4<hzu5/hzu5> ZDB-PUB-210803-14; (cellular senescence increased process quality) hsf4<hzu5/hzu5> ZDB-PUB-210803-14
- kpna4 (karyopherin subunit alpha 4): (cell shape) kpna4<zf3529/zf3529> (AB) ZDB-PUB-210407-10; (decreased thickness) kpna4<zf3529/zf3529> (AB) ZDB-PUB-210407-10; (porous) kpna4<zf3529/zf3529> (AB) ZDB-PUB-210407-10; 1 more
- mab21l1 (mab-21-like 1): (malformed) mab21l1<mw714/mw714> ZDB-PUB-210212-8
- mab21l2 (mab-21-like 2): (absent) mab21l2<au10/au10> (AB) ZDB-PUB-190501-7; (cell population proliferation decreased occurrence) mab21l2<mw701/mw701> ZDB-PUB-150227-5; (decreased amount) mab21l2<au10/au10> (AB) ZDB-PUB-190501-7
- mia2 (MIA SH3 domain ER export factor 2): (morphology) mia2<mw91/mw91> ZDB-PUB-210114-16
- mif (macrophage migration inhibitory factor): (vacuolated) WT + MO3-mif ZDB-PUB-071219-3
- mipb (major intrinsic protein of lens fiber b): (hypoplastic) mipb<zf4068/zf4068> (TU) ZDB-PUB-230628-49
- myoc (myocilin): (absent) myoc<ucl2/ucl2> (AB) ZDB-PUB-210213-9; (decreased amount) myoc<ucl2/+> (AB) ZDB-PUB-210213-9
- occ: (morphology) occ<w234/w234>; q01Tg ZDB-PUB-170420-6
- p4htmb (prolyl 4-hydroxylase, transmembrane b): (nucleus mislocalised) WT + MO1-p4htmb ZDB-PUB-101027-9
- pals1a (protein associated with LIN7 1, MAGUK p55 family member a): (apical part of cell absent) pals1a<zju203/zju203> ZDB-PUB-201020-24; (apical part of cell mislocalised) pals1a<zju203/zju203> ZDB-PUB-201020-24; (adherens junction mislocalised) pals1a<zju203/zju203> ZDB-PUB-201020-24; 1 more
- pik3c2a (phosphatidylinositol-4-phosphate 3-kinase, catalytic subunit type 2 alpha): (cell division site increased amount) TU + MO1-pik3c2a ZDB-PUB-211224-2; (cytokinesis delayed) TU + MO1-pik3c2a ZDB-PUB-211224-2; (cytokinesis decreased process quality) TU + MO1-pik3c2a ZDB-PUB-211224-2
- plod3 (procollagen-lysine, 2-oxoglutarate 5-dioxygenase 3): (increased amount) plod3<vu222/vu222> ZDB-PUB-191102-11; (mislocalised) plod3<vu222/vu222> ZDB-PUB-191102-11; (tight junction spatial pattern) plod3<vu222/vu222> ZDB-PUB-191102-11; 15 more
- prkci (protein kinase C, iota): (apical part of cell mislocalised) prkci<m567/m567> ZDB-PUB-201020-24; (apical part of cell absent) prkci<m567/m567> ZDB-PUB-201020-24
- rab11a (RAB11a, member RAS oncogene family): (adherens junction decreased amount) rab11a<zju233/zju233> ZDB-PUB-201020-24; (adherens junction decreased length) rab11a<zju233/zju233> ZDB-PUB-201020-24
- rab11ba (RAB11B, member RAS oncogene family, a): (adherens junction decreased length) rab11ba<zju234/zju234> ZDB-PUB-201020-24; (adherens junction decreased amount) rab11ba<zju234/zju234> ZDB-PUB-201020-24
- sf3b4 (splicing factor 3b, subunit 4): (filamentous actin increased amount) sf3b4<hi1159Tg/hi1159Tg> ZDB-PUB-240205-5
- vps36 (vacuolar protein sorting 36 homolog): (midbody increased amount) TU + MO1-vps36 ZDB-PUB-211224-2
- vps45 (vacuolar protein sorting 45 homolog): (increased thickness) vps45<rw341/rw341> ZDB-PUB-181017-4; (mislocalised) vps45<rw341/rw341> ZDB-PUB-181017-4; (decreased amount) vps45<rw341/rw341> ZDB-PUB-181017-4; 4 more
- wdr36 (WD repeat domain 36): (increased thickness) wdr36<hi3630aTg/hi3630aTg> ZDB-PUB-080515-6

Identifier: ZFA:0001326
Parent terms: is a anatomical entity; is a epithelium; part of lens
